kinociliary basal body
Canis lupus familiaris, Gene Ontology annotations

A ciliary basal body that is part of a kinocilium.

Identifier: GO:1902636
Synonyms: cilial basal body of kinocilium; ciliary basal body of kinocilium; cilium basal body of kinocilium; kinocilial basal body; kinocilium basal body; kinocilium ciliary basal body
Parent terms: is a ciliary basal body; part of kinocilium
Aspect: cellular component
Evidence codes: IBA biological aspect of ancestor; IEA electronic annotation

Genes annotated directly (3):
- CDC14A (cell division cycle 14A): located in, IEA
- IFT20 (intraflagellar transport 20): located in, IEA
- MKKS (MKKS centrosomal shuttling protein): is active in, IBA | located in, IEA
